# ZBED3 human tf ARCHS4 coexpression

Organism: Homo sapiens
Source: Enrichr library ARCHS4 TFs Coexp
Set type: genes whose expression correlates most with the named gene across public RNA-seq samples
Resource: http://amp.pharm.mssm.edu/archs4

Genes (299):
ABHD17AP3, ABO, AC002984.2, ACACB, ACER3, ACSM2A, ACTL10, ADAMTS16, ADIPOQ, ANP32A, ANP32B, AOC3, AP002962.1, APOE, AQP7, ASXL1, ATF4, ATF7, ATN1, ATXN2L, BAHCC1, BCOR, BEND3P3, BMI1, BRD2,
BTBD2, BUD13P1, C14orf180, CABLES1, CASKIN2, CCDC192, CD164, CDC42P6, CDK6, CEBPA, CEP112, CERS6, CES5AP1, CHERP, CHTOP, CICP14, CIDEC, CLK2, CLUH, CNTNAP5, CPQ, CPSF7, CRACR2B, CREB3L2, CRTAP,
CRTC3, CS, CSNK1E, CSTPP1, CTD-2299E8.1, CTDNEP1, CUX1, DHFR, DIPK1B, DVL3, EIF3E, ENPP7P8, EPHX1, ERF, ERG, ETV6, FAM117A, FAM120A, FAM149B1, FASN, FBRSL1, FEM1B, FGFRL1, FOXC1, FOXP4,
FOXRED2, FP325317.1, FTH1P2, FUS, GCDH, GIT1, GLYATL1B, GLYATL1P4, GNAS, GNRH1, GPAM, GPD1, GPT2, H1-0, H1-10, HCFC1, HEXD, HHEX, HID1, HMGN1P14, HNRNPA3, HNRNPD, HNRNPL, HNRNPUL1, HOXA10,
HOXA3, HOXA5, HOXA9, HOXB3, HOXC4, HTN3, IGFBP7, IGLJ2, ILF3, INTS3, IRF2BP1, JHY, JMJD8, KAT2A, KCNE4, KCNIP2, KCTD15, KHSRP, KLF15, KLHL15, KMT2D, KRT8P42, KRTAP5-11, LARP1, LIPE,
LMO2, LRP5, LRTM1, LUZP6, LYRM9, MACROH2A1, MAVS, MAZ, MBD3, MCCC2, MED12, METTL24, MLEC, MLLT1, MNX1, MOCS1, MSI1, MSI2, MT-ATP6, MT-ND1, MT-ND2, MT-ND3, MT-ND4, MT-ND4L, MT-ND5,
MT-ND6, MTA1, MTARC2, MTATP6P1, MTATP6P2, MTATP8P1, MTCL2, MTCO2P22, MTCYBP18, MTND4LP1, MTND4LP30, MTND4LP5, MTND4P24, MTND5P11, MTSS2, MXD4, MYB, NCOA6, NCOR2, NEK9, NENF, NFIC, NFIX, NID1, NISCH,
NME4, NPR1, NRIP1, NT5M, PABPC1, PC, PCBP2, PCNPP5, PDGFRL, PDPR, PDZD2, PGBD2, PIP5K1A, PLEKHD1, PLIN1, PNN, PNPLA2, POLDIP2, POM121, POM121C, PPARA, PPM1H, PRPF8, PRRC2A, PRRC2B,
PRRT4, PTBP1, PTMS, PTPN23, PTPRVP, RAI1, RAPGEF3, REPIN1, RETSAT, RNF187, RNF220, RP11-1109M24.14, RP11-1113L8.6, RP11-343C2.9, RP11-344E13.1, RP11-392E22.5, RP11-848P1.9, RP13-685P2.7, RP6-24A23.6, RPL18AP8, RPRD2, RPS2, RPS3AP46, RPS4X, RPSAP73,
RUNX1, SAMD4B, SCARB1, SDC3, SELENON, SEMA3G, SEPHS2, SEPTIN14P8, SERPINF1, SETD1A, SF1, SF3A2, SHC2, SIK2, SLC17A9, SLC23A3, SLC7A1, SMARCD1, SNTB1, SNX18P3, SNX5, SORD, SPTLC3, SRCAP, SREBF1,
SREBF2, SRRM2, STMN3, TAF15, TAF5L, TBC1D9B, TBX4, TGIF2P1, TIGD1, TLX1, TM7SF2, TMEM94, TMT1A, TNS2, TOB2, TPT1, TRARG1, TRIM44, TRIM64B, TSKU, TUBB4BP3, UBALD1, UBAP2L, UBXN2A, UNC80,
UPP2, URI1, VDAC1P8, VKORC1L1, WBP11, WIZ, WNK1, WT1, ZBTB12, ZC3H11A, ZC3H7B, ZCCHC14, ZCCHC24, ZKSCAN8, ZMIZ1, ZMYM3, ZMYND11, ZNF485, ZNF512B, ZNF598, ZNF664, ZNF703, ZNF768, ZSWIM4
